GO term: sorting endosome
Species: Macaca mulatta
Database: Gene Ontology annotations
Description: A multivesicular body surrounded by and connected with multiple tubular compartments with associated vesicles.
Identifier: GO:0097443
Parent terms: is a endosome
Aspect: cellular component
Evidence codes: IEA electronic annotation

Genes annotated directly (1):
- ARHGAP1 (Rho GTPase activating protein 1): colocalizes with, IEA

Genes annotated directly: located in, IEA (4):
- CLTCL1 (clathrin heavy chain like 1)
- KDR (kinase insert domain receptor)
- LDLR (low density lipoprotein receptor)
- PTPN1 (protein tyrosine phosphatase non-receptor type 1)
